Organism: Saccharomyces cerevisiae
Source: YeastCyc, ConsensusPathDB

Genes (1):
CHA1

Pathway: L-serine degradation
